GO term: neurotransmitter receptor activity
Species: Gallus gallus
Database: Gene Ontology annotations
Description: Combining with a neurotransmitter and transmitting the signal to initiate a change in cell activity.
Identifier: GO:0030594
Parent terms: is a signaling receptor activity
Child terms with annotated genes: transmitter-gated channel activity (53); postsynaptic neurotransmitter receptor activity (26); G protein-coupled neurotransmitter receptor activity (11)
Aspect: molecular function
Evidence codes: IBA biological aspect of ancestor

Genes annotated directly: enables, IBA (11):
- HTR1E (5-hydroxytryptamine receptor 1E)
- HTR1F (5-hydroxytryptamine receptor 1F)
- HRH4 (histamine receptor H3)
- HTR4 (5-hydroxytryptamine receptor 4)
- LOC422929 (histamine H2 receptor-like)
- HTR6 (5-hydroxytryptamine receptor 6)
- HTR1D (5-hydroxytryptamine receptor 1D)
- HRH3 (histamine receptor H3)
- HTR5A (5-hydroxytryptamine receptor 5A)
- DRD4 (dopamine receptor D4)
- LOC428525 (histamine H3 receptor-like)

Further genes annotated to more specific terms (68):
- A0A8V0Y409
- ADRB1 (adrenoceptor beta 1)
- CHRM2 (cholinergic receptor muscarinic 2)
- CHRM3 (cholinergic receptor muscarinic 3)
- CHRM4 (cholinergic receptor muscarinic 4)
- CHRM5 (cholinergic receptor muscarinic 5)
- CHRNA1 (cholinergic receptor nicotinic alpha 1 subunit)
- CHRNA10 (cholinergic receptor, nicotinic, alpha 10 (neuronal))
- CHRNA2 (cholinergic receptor nicotinic alpha 2 subunit)
- CHRNA3 (cholinergic receptor nicotinic alpha 3 subunit)
- CHRNA4 (cholinergic receptor nicotinic alpha 4 subunit)
- CHRNA5 (cholinergic receptor nicotinic alpha 5 subunit)
- CHRNA6 (cholinergic receptor nicotinic alpha 6 subunit)
- CHRNA7 (cholinergic receptor nicotinic alpha 7 subunit)
- CHRNA8 (neuronal acetylcholine receptor subunit alpha-7-like)
- CHRNA9 (cholinergic receptor nicotinic alpha 9 subunit)
- CHRNB1
- CHRNB2 (cholinergic receptor nicotinic beta 2 subunit)
- CHRNB3 (cholinergic receptor nicotinic beta 3 subunit)
- CHRNB4 (cholinergic receptor nicotinic beta 4 subunit)
- CHRND (cholinergic receptor nicotinic delta subunit)
- CHRNG (cholinergic receptor nicotinic gamma subunit)
- DRD1 (dopamine receptor D1)
- DRD2 (dopamine receptor D2)
- DRD3 (dopamine receptor D3)
- GABRA1 (gamma-aminobutyric acid type A receptor alpha1 subunit)
- GABRA3 (gamma-aminobutyric acid type A receptor alpha3 subunit)
- GABRA4 (gamma-aminobutyric acid type A receptor alpha4 subunit)
- GABRA5 (gamma-aminobutyric acid type A receptor alpha5 subunit)
- GABRA6 (gamma-aminobutyric acid type A receptor alpha6 subunit)
- GABRB3 (gamma-aminobutyric acid type A receptor beta3 subunit)
- GABRD (gamma-aminobutyric acid type A receptor delta subunit)
- GABRE (gamma-aminobutyric acid type A receptor gamma3 subunit)
- GABRG1 (gamma-aminobutyric acid type A receptor gamma1 subunit)
- GABRG2 (gamma-aminobutyric acid type A receptor gamma2 subunit)
- GABRP (gamma-aminobutyric acid type A receptor pi subunit)
- GABRQ (gamma-aminobutyric acid (GABA) A receptor, theta)
- GABRR1 (gamma-aminobutyric acid type A receptor rho1 subunit)
- GABRR2 (gamma-aminobutyric acid type A receptor rho2 subunit)
- GABRR3 (gamma-aminobutyric acid type A receptor rho3 subunit)
- GLRA1 (glycine receptor alpha 1)
- GLRA2 (glycine receptor alpha 2)
- GLRA3 (glycine receptor alpha 3)
- GLRA4 (glycine receptor alpha 4)
- GLRB (glycine receptor beta)
- GPR158 (G protein-coupled receptor 158)
- GRIA1 (glutamate ionotropic receptor AMPA type subunit 1)
- GRIA2 (glutamate ionotropic receptor AMPA type subunit 2)
- GRIA3 (glutamate ionotropic receptor AMPA type subunit 3)
- GRIA4 (glutamate ionotropic receptor AMPA type subunit 4)
- GRID2 (glutamate ionotropic receptor delta type subunit 2)
- GRIK1 (glutamate ionotropic receptor kainate type subunit 1)
- GRIK3 (glutamate ionotropic receptor kainate type subunit 3)
- GRIK4 (glutamate ionotropic receptor kainate type subunit 4)
- GRIN1 (glutamate ionotropic receptor NMDA type subunit 1)
- GRIN2A (glutamate ionotropic receptor NMDA type subunit 2A)
- GRIN2B (glutamate ionotropic receptor NMDA type subunit 2B)
- GRIN2C (glutamate ionotropic receptor NMDA type subunit 2C)
- GRIN3A (glutamate ionotropic receptor NMDA type subunit 3A)
- GRIN3B (glutamate ionotropic receptor NMDA type subunit 3B)
- GRM1 (glutamate metabotropic receptor 1)
- HTR3A (5-hydroxytryptamine receptor 3A)
- KBP (kainate binding protein)
- KCTD12B (potassium channel tetramerization domain containing 12B)
- KCTD16 (potassium channel tetramerization domain containing 16)
- KCTD8 (potassium channel tetramerization domain containing 8)
- LOC427545 (histamine H3 receptor)
- LOC428967 (gamma-aminobutyric acid receptor subunit pi-like)
